# regulation of timing of neuron differentiation

Organism: Homo sapiens
Source: miEAA, miRPathDB GO Biological process mature

microRNAs (1):
hsa-miR-9-5p
